# HSF5 (heat shock transcription factor 5)

Organism: Homo sapiens
Source: ChEA3, ARCHS4 co-expression library
Content: the 300 genes whose expression follows the factor's most closely across public RNA-seq samples

Co-expressed genes (300):
ANKRD7, TKTL2, PHF7, H2AC1, TPD52L3, H2BC1, BOD1L2, GK2, TCP11, PGK2, DDX4, IGLVV-58, TFDP3, PRM2, H2BC2P, YBX2, ODF1, UBQLN3, H1-6, MROH2B, SNX33P1, SPATA8, ADAD1, RIMBP3, IZUMO4,
TATDN2P1, ACSBG2, HMGB4, ACTRT2, FSCB, ADAM30, IRGC, KIF2B, AKAP4, TSSK1B, HDGFL1, SMCP, PIWIL1, SSMEM1, PDHA2, TSSK2, WDR87, PRM1, SPATA31F1, MTND5P16, TPPP2, ZNF833P, BPIFA3, SHCBP1L, TSACC,
RGS22, VN1R32P, CCDC196, CCDC136, MS4A14, ROPN1B, CABS1, CMTM2, SMKR1, CCER1, TUBA3C, GOLGA8F, SPATA3, TUBA3D, SPPL2C, TRIM42, RBMXL2, SPATA19, SUPT20HL2, SPATA31D5P, CCDC54, CIMIP4, ZNF519P3, ACTL7A, UBQLNL,
PRNT, ALMS1, PRR30, MARCHF10, SLCO6A1, CABYR, TNP1, RNF17, SPZ1, PRSS50, CIMAP1D, ACTL7B, ZNF28, H1-7, SPATA31D1, ACTL9, TEX38, GARIN5B, LELP1, ROPN1, TXNDC2, NUP210L, FUNDC2P2, UBL4B, DNAJB8,
SPATA31C2, CPA3, PCSK4, OR11H3P, CALR3, TSPY7P, GARIN2, FAM187B, CAPZA3, CCDC62, FNDC8, RNF151, DNASE2B, LDHC, SPATA31A3, DUSP21, TUBA3E, TMCO5B, SPATA31A1, SPATA31A5, ZCCHC13, GTF2IP12, LRRC52, TDRD15, SPATA31F2P,
GARIN1B, OR7E104P, ADAM6, CST9LP1, GARIN3, NSUN4, MEIOC, LRTM3, SUN5, GOLGA6L22, TBC1D28, TPTE, TBC1D3P1, GTF2IP20, GOLGA6D, SPATA31D3, NT5C1B, DPPA2P1, GOLGA6B, NUP210P1, SPATA31C1, GOLGA6L7, TSSK6, GTSF1L, PAPOLB,
SPANXN5, ODF2, GOLGA6L2, RNASE11, FBXO39, EIF4A2P2, GARIN6, STPG3, OR11K1P, GTF2A1L, PPP3R2, CNOT1, RNASEH1P2, SRRM5, ZDHHC19, ANKRD26P1, BRDT, AKAP3, DEFB116, OR2H1, BRD9P1, LRWD1, PPP1R2C, CCIN, TDRD10,
E2F6P2, POLR1HASP, DBIL5P, TEKT5, HOMER2P2, TRAPPC2P7, TBC1D3F, CTAGE1, TBC1D3P2, FAM209A, RFPL3S, GVINP2, GOLGA6L6, SH3GL3, SPATA32, GOLGA6L5P, OR4M1, MROH5, GOLGA6L10, CCDC188, CST8, OR7E156P, ETNK2, TRBV7-5, CBY2,
DKKL1, TBC1D3B, RGPD3, POTED, CCDC110, LRRIQ4, FMR1NB, CATSPERT, GOLGA6A, CPAP, SIGLECL1, AXDND1, TBC1D3G, CCDC63, GKAP1, DMRTB1, SOX30, ANKRD62P1, PROCA1, PRSS37, DMRTC2, HOMER2P1, DUSP15, CCDC185, GIGYF2,
DPY19L2, HLA-F, FAM238B, FAM220A, LDHAL6B, STK31, SAXO1, MGAT4D, CETN1, GOLGA6L3P, DNAJC4, TMEM191C, TTLL6, TRMT5, TSKS, POM121L7P, PRM3, SPATC1, GARIN4, RAD21L1, CCDC70, RBM46, FKBP6, SPATA31E1, TOPAZ1,
MTATP6P22, ACR, TMEM191A, SSX2B, LRRC37A6P, GTF2IP2, SLFNL1, CLPB, PDSS1P2, NUPR2, DCDC2C, RNF38, CCDC187, POM121L9P, TBC1D26, GPR156, CFAP144P1, DCAF1, OR2M2, AKAP1, FAM217A, LRRC37A12P, HSPA1L, SPATA22, RAB11FIP5,
TEX15, CLK2P1, ZNRF4, GOLGA2P6, CATSPERZ, PLCZ1, FAM186B, ACTRT1, TSPAN16, LRRC37A11P, CCDC87, ZIM2, REC114, USP6, SPEM1, LRRC37A9P, SEMG2, SPANXN1, NPIPB4, LPIN1, CCDC42, PIWIL2, USP32P3, CYLC2, ANKRD31
